GO term: regulation of smooth muscle contraction
Species: Canis lupus familiaris
Database: Gene Ontology annotations
Description: Any process that modulates the frequency, rate or extent of smooth muscle contraction.
Identifier: GO:0006940
Parent terms: is a regulation of muscle contraction
Regulates: regulates smooth muscle contraction
Child terms with annotated genes: regulation of vascular associated smooth muscle contraction (4); negative regulation of smooth muscle contraction (6); positive regulation of smooth muscle contraction (14); regulation of uterine smooth muscle contraction (6)
Aspect: biological process
Evidence codes: IBA biological aspect of ancestor; IEA electronic annotation

Genes annotated directly (1):
- CHRM3 (cholinergic receptor muscarinic 3): involved in, IBA; IEA

Genes annotated directly: involved in, IEA (7):
- ADRA2A (adrenoceptor alpha 2A)
- ADRA2B (adrenoceptor alpha 2B)
- ADRA2C (adrenoceptor alpha 2C)
- ADRB2 (adrenoceptor beta 2)
- CHRM2 (cholinergic receptor muscarinic 2)
- NMU (neuromedin U)
- TACR2 (tachykinin receptor 2)

Further genes annotated to more specific terms (21):
MYOCD, EDN1, OXTR, SETD3, RGS2, KCNMA1, DOCK4, EDN2, CTTN, OXT, DOCK5, CALHM5, EDN3, SRF, GPER1, OXGR1, ADRB3, SPHK1, ADRA1A, INS, TACR1
